Organism: Saccharomyces cerevisiae S288C
Source: Gene Ontology annotations
Aspect: molecular function
Evidence codes: EXP inferred from experiment; IBA biological aspect of ancestor; IDA direct assay; IEA electronic annotation; IMP mutant phenotype; RCA reviewed computational analysis

Genes annotated directly (12):
- ALD2: enables, EXP PMID:10407263; IMP PMID:12586697; IEA; IBA; 2 more
- ALD3: enables, IDA PMID:10407263; EXP PMID:12586697; IEA; IBA; 2 more
- ALD4: enables, IDA PMID:9473035; IMP PMID:9675847; IBA; IEA
- ALD5: enables, IDA PMID:9473035; IBA
- ALD6: enables, IBA
- HFD1: enables, EXP PMID:22633490; IEA; IBA
- MSC7 (meiotic recombination directing protein): enables, IBA
- OSI1 (Osi1p): enables, IDA PMID:29034432
- YGL039W (carbonyl reductase (NADPH-dependent)): enables, IDA PMID:25656103
- YKL107W: enables, IDA PMID:31115629
- YLL056C (uncharacterized protein): enables, IDA PMID:28265724; IBA
- YNL134C (uncharacterized protein): enables, IDA PMID:25656244

Further genes annotated to more specific terms (2):
PUT2 UGA2

GO term: aldehyde dehydrogenase (NAD+) activity
Catalysis of the reaction: an aldehyde + H2O + NAD+ = a carboxylate + 2 H+ + NADH.
Identifier: GO:0004029
Parent terms: is a aldehyde dehydrogenase [NAD(P)+] activity
Child terms with annotated genes: L-glutamate gamma-semialdehyde dehydrogenase (NAD+) activity (1); succinate-semialdehyde dehydrogenase (NAD+) activity (1); 4-hydroxybenzaldehyde dehydrogenase (NAD+) activity (1); 3-aminopropanal dehydrogenase (NAD+) activity (2); fatty aldehyde dehydrogenase (NAD+) activity (1)
